Diseases of lips
Homo sapiens, Enrichr library PheWeb 2019

Set type: genes mapped to variants associated with a trait
Resource: http://pheweb.sph.umich.edu/

Genes (17):
AC016885.1 AL590867.1 ARL15 BCL11A CSMD1 DIO2 DRC10 IFFO2 NEBL NTMT2 NXPH1 PNLIP PNLIPRP1 RBFOX1 RYR1 TRIML1 ZFAT
